regulation of cell migration
Drosophila melanogaster, Gene Ontology annotations

Any process that modulates the frequency, rate or extent of cell migration.

Identifier: GO:0030334
Parent terms: is a regulation of cell motility
Regulates: regulates cell migration
Child terms with annotated genes: regulation of endothelial cell migration (1); regulation of epithelial cell migration (52); positive regulation of cell migration (61); negative regulation of cell migration (12); regulation of myotube cell migration (2); regulation of wound healing, spreading of epidermal cells (3); regulation of glial cell migration (3); regulation of neuron migration (3); regulation of muscle cell chemotaxis toward tendon cell (1)
Aspect: biological process
Evidence codes: IBA biological aspect of ancestor; IDA direct assay; IEA electronic annotation; IMP mutant phenotype

Genes annotated directly (6):
- Evi5 (Ecotropic viral integration site 5): involved in, IDA PMID:22778279
- LanA (Laminin A): involved in, IEA
- mys (myospheroid): involved in, IEA
- Rab1 (Rab1): involved in, IMP PMID:20639577
- Rho1 (Rho1): involved in, IMP PMID:25739458
- sima (similar): involved in, IMP PMID:19966858

Genes annotated directly: involved in, IBA (6):
bnl, PlexA, PlexB, Rac1, Rac2, RhoL

Further genes annotated to more specific terms (78):
- Akt (Akt kinase)
- Ama (Amalgam)
- aop (anterior open)
- bsk (basket)
- Catsup (Catecholamines up)
- Cbl (Cbl proto-oncogene)
- CG14535 (uncharacterized protein)
- CG32066 (uncharacterized protein)
- CG33111 (uncharacterized protein)
- CG44774 (uncharacterized protein)
- chico (chico)
- Diap1 (Death-associated inhibitor of apoptosis 1)
- Dscam1 (Down syndrome cell adhesion molecule 1)
- Egfr (Epidermal growth factor receptor)
- egr (eiger)
- ena (enabled)
- Fhos (Formin homology 2 domain containing)
- fra (frazzled)
- Gli (Gliotactin)
- grk (gurken)
- hep (hemipterous)
- hh (hedgehog)
- Hrb27C (Heterogeneous nuclear ribonucleoprotein at 27C)
- Hrs (Hepatocyte growth factor regulated tyrosine kinase substrate)
- htl (heartless)
- InR (Insulin-like receptor)
- Kat60 (Katanin 60)
- kay (kayak)
- kis (kismet)
- Krn (Keren)
- kuz (kuzbanian)
- Lrt (Leucine-rich tendon-specific protein)
- mbc (myoblast city)
- msn (misshapen)
- Orc3 (Origin recognition complex subunit 3)
- par-1 (par-1)
- pbl (pebble)
- Pi3K92E (Phosphatidylinositol 3-kinase 92E)
- ple (pale)
- ptc (patched)
- Ptpmeg (Protein tyrosine phosphatase Meg)
- Pu (Punch)
- puc (puckered)
- Pvf1 (PDGF- and VEGF-related factor 1)
- Pvf2 (PDGF- and VEGF-related factor 2)
- Pvf3 (PDGF- and VEGF-related factor 3)
- Pvr (PDGF- and VEGF-receptor related)
- Rap2l (Ras-associated protein 2-like)
- Rme-8 (Receptor mediated endocytosis 8)
- robo1 (roundabout 1)
- robo2 (roundabout 2)
- scb (scab)
- Sema1a (Semaphorin 1a)
- Sema1b (Semaphorin 1b)
- Sema2a (Semaphorin 2a)
- Sema2b (Semaphorin 2b)
- Sema5c (Semaphorin 5c)
- shg (shotgun)
- Sin3A (Sin3A)
- sktl (skittles)
- sl (small wing)
- slbo (slow border cells)
- sli (slit)
- slmb (supernumerary limbs)
- spi (spitz)
- spri (sprint)
- sqh (spaghetti squash)
- Stam (Signal transducing adaptor molecule)
- stl (stall)
- tai (taiman)
- ths (thisbe)
- Tie (Tie-like receptor tyrosine kinase)
- ttk (tramtrack)
- Uev1A (Ubiquitin-conjugating enzyme variant 1A)
- unc-5 (unc-5)
- vir (virilizer)
- vn (vein)
- zip (zipper)
